# AR (androgen receptor)

Organism: Homo sapiens
Source: ChEA3 tissue library, prostate
Content: genes co-expressed with the factor in samples of this tissue

Co-expressed genes (300):
ITIH2 SI APCS ACTL6B BPIFA4P CREB3L3 RP11-16E18.1 CPB2 APOH TF HP F9 APOC3 LBP CRP VTN ALDOB RP11-42L13.3 APOA2 TM4SF4 AHSG TPD52 ITIH1 STAU2 CPLX2
ORM2 FGG SLC26A7 FABP1 TFAP2B RP4-608O15.3 SCRT1 FAM110B CADPS ST18 RBP4 CDH17 FGL1 FGB PKHD1 C9 ZNF623 APOBEC3AP1 SLCO5A1 FGA RP11-654F3.1 CTD-2269E23.3 MPPED1 APOC4-APOC2 GC
KRT8P38 RP11-130N24.2 CFHR2 LIPK FABP7 HILPDA F2 PGGHG HPX AFM NRBP2 KNG1 ITIH3 C8A SYCP2 UNC13B ADGRG2 TAT SNAP25 SGK2 TSEN2P1 KIFC2 TMEM179 NEXMIF APOA5
PCK1 C3P1 SYBU NCOA2 BAAT PLG UNC13A IGFBP1 SERPINC1 SCRT2 AMBP CTA-298G8.2 IL1RAPL1 ITIH4 HAO1 CYP2C8 EMC2 MOGAT2 SERPINA1 HAL CNTFR AZIN1 CTD-2126E3.5 GDAP1 SLC17A4
ARHGAP39 UBR5 SCGB1D2 CFHR5 CYP3A4 ANGPTL8 VLDLR OTUD6B CCDC74B SLC22A7 LSP1P3 CTNND2 USP51 RUNDC3A ZNF680 SLC25A47 KCNQ2 RP11-30L15.4 OTC PALS2 PRLR APOA4 INS-IGF2 EIF4E2P1 STAC2
SDS ABCC8 PAH APOB SCGB1D1 PROC CEP44 WDR97 RP11-690G19.4 SLC2A2 PCDHB12 TMEM65 SERPINA6 RIMBP2 CYP8B1 LRRCC1 BCOR PHF8 POLR2K ANKRD30BL PDIA2 RP11-404G16.2 E2F5 PBLD KCNH6
BSN HOXC6 MYT1 RP11-651K21.1 SDK1 SRPK2 OPLAH PCDHB11 UGT1A3 FAM234B RNF139 TMEM63C BPIFB2 CPS1 SERPINA4 RP11-771F20.1 CCDC74A RP11-191H23.1 PCDHGB1 LRRC4C ANKRD46 C4BPA ECPAS GYS2 APOC2
ONECUT2 ZNF473 MCCC2 TTR MUC16 ASGR2 IGHV3-22 MRPS28 ZMYND8 MAPT PALM2AKAP2 NAP1L2 RP11-42L13.2 PCDHB10 CFC1 MIA2 XKR7 PLCB4 ARG1 CFL1P5 HRG SOCS2P1 FOXJ1 RP11-5A11.1 HSD17B4
TATDN1 NEK4 LPL RP11-579O24.1 ATP6V1C1 LRTM2 DSCAM GABRB3 BRD8 MAP2 GRHL2 PPM1E RP11-5A11.2 ZNF682 PRAP1 SPATC1 TFR2 EPPK1 HPD MROH1 SRCIN1 G6PC1 ZNF736 SLCO1B1 PPP1R16A
ATG2B YIPF6 RNF19A CYFIP2 TTC21B SPATA13 SLC10A5 CTNNA2 EBAG9 LPA BDP1 FOXN4 NAALADL2 NCKAP5 GRIPAP1 C8B DDX55P1 ABCB4 PTPRT MAT1A MCCC1 CEP70 EPB41L4B TM4SF5 SETD5
SH3RF1 NXPH4 RAPGEF6 ZNF3 NCOR1 DENND4C SNAPC3 KIF1A TCEA1P2 HNF4G KIAA0319 RETREG1 ZC4H2 GLYATL1P2 UGT1A10 TMEM38A GFUS SYP EDA HOXB13 MAGI1 NSD1 SKIC3 KIF3A PCDHB3
AGXT PDE9A RAB6B SLC35E1 MAP2K6 TRAM1 RP11-810K23.10 SAA4 RMDN1 DLG3 STEAP1 PPP3CA AC026348.1 HRH3 TMEM207 LRBA CPNE3 RRAGB PRKAR2B GOLPH3 CLCN3 ZFP62 AGT ARFGEF1 AADAC
